phagocytic cup
Danio rerio, Gene Ontology annotations

An invagination of the cell membrane formed by an actin dependent process during phagocytosis. Following internalization it is converted into a phagosome.

Identifier: GO:0001891
Parent terms: is a cellular anatomical structure; part of plasma membrane
Aspect: cellular component
Evidence codes: IBA biological aspect of ancestor; IEA electronic annotation

Genes annotated directly (4):
- dnm3a (dynamin 3a): located in, IEA
- dnm1b (dynamin 1b): located in, IEA
- rab11fip2 (RAB11 family interacting protein 2 (class I)): is active in, IBA
- arhgap25 (Rho GTPase activating protein 25): is active in, IBA
